# AM 281

Organism: Homo sapiens
Source: DSigDB
Evidence: PubChem bioassay activity

Targets (2):
- CYP2C9 (cytochrome P450 family 2 subfamily C member 9): Potency 6.3096 uM
- CYP2C19 (cytochrome P450 family 2 subfamily C member 19): Potency 7.9433 uM
